GAS7 (Homo sapiens): relations recorded in MSigDB transcription factor motif sets

GAS7 has its expression controlled by AR; ETS2; GTF3A; HMGA1; LEF1; MAF; REPIN1; RFX1; SP1; STAT6; TCF12; TFAP2A; TFAP2C; TFAP4; ZBTB18.